Organism: Macaca mulatta
Source: Gene Ontology annotations
Aspect: cellular component
Evidence codes: IBA biological aspect of ancestor; IEA electronic annotation

Genes annotated directly (2):
- TLR2 (toll like receptor 2): part of, IEA
- TLR6 (toll like receptor 6): part of, IBA; IEA

GO term: Toll-like receptor 2-Toll-like receptor 6 protein complex
A heterodimeric protein complex containing Toll-like receptor 2 (TLR2) and Toll-like receptor 6 (TLR6).
Identifier: GO:0035355
Synonyms: TLR2-TLR6 protein complex; TLR2:TLR6 heterodimer; TLR6:TLR2 complex; toll-like receptor TLR6:TLR2 heterodimeric complex
Parent terms: is a plasma membrane signaling receptor complex
